Curated Gene Ontology annotations of one organism (part 2 of 2)
Evidence codes: IC inferred by curator; IDA direct assay; ISS sequence or structural similarity; ND no data

oligosaccharyltransferase complex (cellular component, GO:0008250)
- GG10558 (Dolichyl-diphosphooligosaccharide--protein glycosyltransferase subunit 4): part of, ISS

perinuclear region of cytoplasm (cellular component, GO:0048471)
- mael: located in, ISS

plasma membrane (cellular component, GO:0005886)
- NAAT1: located in, IC PMID:18718864
- otk: located in, ISS
- Ras85D: located in, ISS
- qvr: located in, ISS
- wls: located in, ISS
- hh: located in, ISS
- Snmp1 (Sensory neuron membrane protein 1): located in, ISS
- Pde6: located in, ISS
- Tret1: located in, ISS
- Nmdar1: located in, ISS

postsynaptic density (cellular component, GO:0014069)
- Nmdar1: located in, ISS

postsynaptic membrane (cellular component, GO:0045211)
- wls: located in, ISS
- Nmdar1: located in, ISS

presynaptic membrane (cellular component, GO:0042734)
- wls: located in, ISS
- flower: located in, ISS

recombination nodule (cellular component, GO:0005713)
- Dere\GG18626 (RING-type domain-containing protein): located in, ISS

ribosome (cellular component, GO:0005840)
- RpS21: located in, ISS

rough endoplasmic reticulum (cellular component, GO:0005791)
- RpS21: located in, ISS

synapse (cellular component, GO:0045202)
- hook: located in, ISS
- Fsn: located in, ISS

synaptic vesicle membrane (cellular component, GO:0030672)
- wls: located in, ISS
- flower: located in, ISS

synaptonemal complex (cellular component, GO:0000795)
- Dere\GG18626: located in, ISS

tRNA-intron endonuclease complex (cellular component, GO:0000214)
- cbc (Protein CLP1 homolog): part of, ISS

telomere cap complex (cellular component, GO:0000782)
- cav: part of, ISS

D-amino acid transport (biological process, GO:0042940)
- NAAT1: involved in, ISS

DNA synthesis involved in double-strand break repair via homologous recombination (biological process, GO:0043150)
- okr: involved in, ISS

L-tryptophan catabolic process (biological process, GO:0006569)
- v: involved in, ISS

Malpighian tubule morphogenesis (biological process, GO:0007443)
- twi: involved in, ISS

Mo-molybdopterin cofactor biosynthetic process (biological process, GO:0006777)
- Mocs2B: involved in, ISS
- mal: involved in, ISS
- Mocs2A: involved in, ISS

anaphase-promoting complex-dependent catabolic process (biological process, GO:0031145)
- GG18165 (Ubiquitin-conjugating enzyme E2 S): involved in, ISS

biological_process (biological process, GO:0008150)
- GG24907: involved in, ND
- GG17526: involved in, ND
- GG20882: involved in, ND
- GG13587: involved in, ND
- GG17591: involved in, ND
- GG20738: involved in, ND
- GG18945: involved in, ND
- GG13569: involved in, ND
- GG17593: involved in, ND
- clu: involved in, ND
- cbx: involved in, ND
- GG18443: involved in, ND
- GG19680: involved in, ND
- GG12524: involved in, ND

cGMP metabolic process (biological process, GO:0046068)
- Pde6: involved in, ISS

calcium ion homeostasis (biological process, GO:0055074)
- Nmdar1: involved in, ISS

cell adhesion (biological process, GO:0007155)
- otk: involved in, ISS

chemical synaptic transmission (biological process, GO:0007268)
- Nmdar1: involved in, ISS

chromatin organization (biological process, GO:0006325)
- Sgf11: involved in, ISS

chromatin remodeling (biological process, GO:0006338)
- Art4: involved in, ISS
- okr: involved in, ISS

cilium assembly (biological process, GO:0060271)
- dtr: involved in, ISS

cytoskeleton-dependent intracellular transport (biological process, GO:0030705)
- hook: involved in, ISS

defense response to virus (biological process, GO:0051607)
- GG20550: involved in, ISS

determination of adult lifespan (biological process, GO:0008340)
- hook: involved in, ISS

dorsal/ventral pattern formation (biological process, GO:0009953)
- bai (Transmembrane emp24 domain-containing protein bai): involved in, ISS
- eca (Transmembrane emp24 domain-containing protein eca): involved in, ISS

double-strand break repair via homologous recombination (biological process, GO:0000724)
- okr: involved in, ISS

egg chorion assembly (biological process, GO:0007306)
- dec: involved in, ISS PMID:1774787

embryo development ending in birth or egg hatching (biological process, GO:0009792)
- kay: involved in, ISS

endocytosis (biological process, GO:0006897)
- hook: involved in, ISS

epigenetic regulation of gene expression (biological process, GO:0040029)
- caly: involved in, ISS

exit from mitosis (biological process, GO:0010458)
- GG18165: involved in, ISS

flagellated sperm motility (biological process, GO:0030317)
- asun: involved in, ISS

gastrulation (biological process, GO:0007369)
- twi: involved in, ISS

germ-line stem cell population maintenance (biological process, GO:0030718)
- Usp36: involved in, ISS
- mael: involved in, ISS

glucose homeostasis (biological process, GO:0042593)
- foxo: involved in, ISS

heterochromatin formation (biological process, GO:0031507)
- caly: involved in, ISS

imaginal disc-derived wing margin morphogenesis (biological process, GO:0008587)
- wls: involved in, ISS

immune response involved in response to exogenous dsRNA (biological process, GO:1902615)
- GG20550: involved in, IDA PMID:34261127

insulin receptor signaling pathway (biological process, GO:0008286)
- chico: involved in, ISS

insulin-like growth factor receptor signaling pathway (biological process, GO:0048009)
- chico: involved in, ISS

ionotropic glutamate receptor signaling pathway (biological process, GO:0035235)
- Nmdar1: involved in, ISS

iron-sulfur cluster assembly (biological process, GO:0016226)
- Nubp1: involved in, ISS
- GG21400 (Probable cytosolic Fe-S cluster assembly factor GG21400): involved in, ISS

lipid metabolic process (biological process, GO:0006629)
- sws: involved in, ISS

long-term memory (biological process, GO:0007616)
- Nmdar1: involved in, ISS

mRNA export from nucleus (biological process, GO:0006406)
- e(y)2: involved in, ISS

maintenance of mitotic sister chromatid cohesion (biological process, GO:0034088)
- GG16893: involved in, ISS
- Dere\GG21418: involved in, ISS

male meiosis chromosome separation (biological process, GO:0051308)
- tef: involved in, ISS

maturation of LSU-rRNA from tricistronic rRNA transcript (SSU-rRNA, 5.8S rRNA, LSU-rRNA) (biological process, GO:0000463)
- GG24014: involved in, ISS
- GG10358: involved in, ISS

meiotic DNA repair synthesis (biological process, GO:0000711)
- okr: involved in, ISS

meiotic metaphase chromosome alignment (biological process, GO:0051311)
- Spc25: involved in, ISS PMID:17333235

meiotic spindle organization (biological process, GO:0000212)
- Spc25: involved in, ISS PMID:17333235

membrane organization (biological process, GO:0061024)
- sws: involved in, ISS

mesodermal cell fate commitment (biological process, GO:0001710)
- twi: involved in, ISS

microtubule severing (biological process, GO:0051013)
- spas: involved in, ISS

mitochondrial DNA replication (biological process, GO:0006264)
- Dere\GG24002: involved in, ISS

mitochondrial electron transport, succinate to ubiquinone (biological process, GO:0006121)
- GG25208: involved in, ISS
- GG10665: involved in, ISS

mitochondrial translation (biological process, GO:0032543)
- mRRF2: involved in, ISS

mitochondrial translational elongation (biological process, GO:0070125)
- mEFG1: involved in, ISS

mitotic metaphase chromosome alignment (biological process, GO:0007080)
- Spc25: involved in, ISS PMID:17534428

negative regulation of DNA-templated transcription (biological process, GO:0045892)
- GG18702: involved in, ISS
- mael: involved in, ISS

negative regulation of cell growth (biological process, GO:0030308)
- foxo: involved in, ISS

negative regulation of cell population proliferation (biological process, GO:0008285)
- foxo: acts upstream of, ISS

negative regulation of insulin receptor signaling pathway (biological process, GO:0046627)
- foxo: involved in, ISS

negative regulation of macroautophagy (biological process, GO:0016242)
- Usp36: involved in, ISS

negative regulation of mitotic recombination (biological process, GO:0045950)
- WRNexo: involved in, ISS

negative regulation of synaptic assembly at neuromuscular junction (biological process, GO:0045886)
- dbo (Kelch-like protein diablo): involved in, ISS
- Fsn: involved in, ISS

negative regulation of translation (biological process, GO:0017148)
- smg: involved in, ISS

neuromuscular synaptic transmission (biological process, GO:0007274)
- Fsn: involved in, ISS

neuron apoptotic process (biological process, GO:0051402)
- sws: involved in, ISS

neutral amino acid transport (biological process, GO:0015804)
- NAAT1: involved in, ISS

nuclear-transcribed mRNA catabolic process, nonsense-mediated decay (biological process, GO:0000184)
- GG10361 (Nonsense-mediated mRNA decay factor SMG8): involved in, ISS

nucleosome assembly (biological process, GO:0006334)
- His4: involved in, ISS PMID:11922104; involved in, ISS

olfactory learning (biological process, GO:0008355)
- Nmdar1: involved in, ISS

oogenesis (biological process, GO:0048477)
- wuho: involved in, ISS

peptidyl-arginine methylation, to asymmetrical-dimethyl arginine (biological process, GO:0019919)
- Art4: involved in, ISS

periodic partitioning by pair rule gene (biological process, GO:0007366)
- lilli: involved in, ISS

phosphatidylcholine metabolic process (biological process, GO:0046470)
- sws: involved in, ISS

photoreceptor cell differentiation (biological process, GO:0046530)
- flower: involved in, ISS

piRNA processing (biological process, GO:0034587)
- mael: involved in, ISS

positive regulation of DNA-templated transcription (biological process, GO:0045893)
- Eaf: involved in, ISS
- Sgf11: involved in, ISS

positive regulation of Wnt signaling pathway (biological process, GO:0030177)
- wls: involved in, ISS

positive regulation of heart contraction (biological process, GO:0045823)
- Crz: involved in, ISS

positive regulation of hippo signaling (biological process, GO:0035332)
- Kibra (Protein kibra): involved in, ISS

positive regulation of meiotic DNA double-strand break formation (biological process, GO:1903343)
- Dere\GG18626: involved in, ISS

positive regulation of microtubule polymerization (biological process, GO:0031116)
- Jupiter: involved in, ISS

positive regulation of protein secretion (biological process, GO:0050714)
- wls: involved in, ISS

positive regulation of transcription by RNA polymerase II (biological process, GO:0045944)
- e(y)2: involved in, ISS

primary miRNA processing (biological process, GO:0031053)
- Ars2: involved in, ISS

protein N-linked glycosylation (biological process, GO:0006487)
- GG10558: involved in, ISS

protein adenylylation (biological process, GO:0018117)
- GG10411: involved in, ISS

protein autoprocessing (biological process, GO:0016540)
- hh: involved in, ISS

protein deglycosylation (biological process, GO:0006517)
- GG24090: involved in, ISS

protein deubiquitination (biological process, GO:0016579)
- Usp36: involved in, ISS

protein maturation (biological process, GO:0051604)
- Ciao1 (Probable cytosolic iron-sulfur protein assembly protein Ciao1): involved in, ISS

protein-FAD linkage (biological process, GO:0018293)
- GG25208: involved in, ISS
- GG10665: involved in, ISS

regulation of DNA-templated transcription (biological process, GO:0006355)
- foxo: involved in, ISS
- lilli: involved in, ISS
- Art4: involved in, ISS

regulation of R7 cell differentiation (biological process, GO:0045676)
- sina: involved in, ISS PMID:12537575

regulation of cell population proliferation (biological process, GO:0042127)
- RpS21: involved in, ISS

regulation of circadian sleep/wake cycle, sleep (biological process, GO:0045187)
- qvr: involved in, ISS

regulation of cytoskeleton organization (biological process, GO:0051493)
- lilli: involved in, ISS

regulation of double-strand break repair via homologous recombination (biological process, GO:0010569)
- GG18780: involved in, ISS

regulation of fertilization (biological process, GO:0080154)
- asun: involved in, ISS

regulation of intracellular protein transport (biological process, GO:0033157)
- wls: involved in, ISS

regulation of lipid metabolic process (biological process, GO:0019216)
- foxo: involved in, ISS

regulation of lipid transport (biological process, GO:0032368)
- lilli: involved in, ISS

regulation of membrane potential (biological process, GO:0042391)
- Nmdar1: involved in, ISS

regulation of mitotic cell cycle (biological process, GO:0007346)
- asun: involved in, ISS

regulation of striated muscle tissue development (biological process, GO:0016202)
- twi: involved in, ISS

regulation of synapse structure or activity (biological process, GO:0050803)
- EndoA: involved in, ISS

regulation of translational initiation (biological process, GO:0006446)
- eIF3a: involved in, ISS
- eIF3d1: involved in, ISS
- eIF3b: involved in, ISS
- eIF3d2: involved in, ISS

regulatory ncRNA-mediated gene silencing (biological process, GO:0031047)
- mael: involved in, ISS

regulatory ncRNA-mediated post-transcriptional gene silencing (biological process, GO:0035194)
- Ars2: involved in, ISS

response to UV (biological process, GO:0009411)
- TotB1: involved in, ISS
- TotB2: involved in, ISS

response to bacterium (biological process, GO:0009617)
- TotX: involved in, ISS

response to gravity (biological process, GO:0009629)
- shep (Protein alan shepard): involved in, ISS

response to heat (biological process, GO:0009408)
- TotE: involved in, ISS
- TotB1: involved in, ISS
- TotM: involved in, ISS
- TotB2: involved in, ISS
- TotX: involved in, ISS

response to ionizing radiation (biological process, GO:0010212)
- okr: involved in, ISS

response to oxidative stress (biological process, GO:0006979)
- TotX: involved in, ISS

retinal ganglion cell axon guidance (biological process, GO:0031290)
- otk: involved in, ISS

ribosome disassembly (biological process, GO:0032790)
- mRRF2: involved in, ISS

segment polarity determination (biological process, GO:0007367)
- wls: involved in, ISS
- hh: involved in, ISS

sensory organ development (biological process, GO:0007423)
- sina: involved in, ISS PMID:12537575

sex differentiation (biological process, GO:0007548)
- janB (Sex-regulated protein janus-B): involved in, ISS
- janA (Sex-regulated protein janus-A): involved in, ISS

smooth muscle contraction (biological process, GO:0006939)
- Dsk: involved in, ISS

smoothened signaling pathway (biological process, GO:0007224)
- iHog: involved in, ISS

sodium ion transport (biological process, GO:0006814)
- NAAT1: involved in, ISS

somatic stem cell population maintenance (biological process, GO:0035019)
- Usp36: involved in, ISS

sperm individualization (biological process, GO:0007291)
- soti (Male-specific protein scotti): involved in, ISS

spermatogenesis (biological process, GO:0007283)
- wuho: involved in, ISS
- mael: involved in, ISS

synaptic vesicle endocytosis (biological process, GO:0048488)
- EndoA: involved in, ISS
- flower: involved in, ISS

tRNA splicing, via endonucleolytic cleavage and ligation (biological process, GO:0006388)
- cbc: involved in, ISS

tRNA thio-modification (biological process, GO:0034227)
- GG10584: involved in, ISS
- GG21627: involved in, ISS

tRNA wobble uridine modification (biological process, GO:0002098)
- GG10584: involved in, ISS
- GG21627: involved in, ISS

telomere capping (biological process, GO:0016233)
- cav: involved in, ISS

trehalose transport (biological process, GO:0015771)
- Tret1: involved in, ISS

ubiquitin-dependent protein catabolic process (biological process, GO:0006511)
- sina: involved in, ISS PMID:12537575

ventral furrow formation (biological process, GO:0007370)
- twi: involved in, ISS

vitelline membrane formation involved in chorion-containing eggshell formation (biological process, GO:0007305)
- Vm32E: involved in, ISS

vitellogenesis (biological process, GO:0007296)
- chico: involved in, ISS

Organism: Drosophila erecta
